positive regulation of insulin secretion involved in cellular response to glucose stimulus
Danio rerio, Gene Ontology annotations

Any process that increases the frequency, rate or extent of the regulated release of insulin that contributes to the response of a cell to glucose.

Identifier: GO:0035774
Synonyms: positive regulation of insulin secretion in response to glucose
Parent terms: is a positive regulation of insulin secretion; is a regulation of insulin secretion involved in cellular response to glucose stimulus
Regulates: positively regulates insulin secretion involved in cellular response to glucose stimulus
Aspect: biological process
Evidence codes: IBA biological aspect of ancestor; ISS sequence or structural similarity

Genes annotated directly (3):
- gcga (glucagon a): involved in, IBA
- rfx6 (regulatory factor X, 6): involved in, ISS
- gcgb (glucagon b): involved in, IBA
